Disease: prolapse of female genital organ
Species: Homo sapiens
Database: Alliance of Genome Resources disease annotations
Description: A female reproductive system disease that is characterized by the descent of one or more of the pelvic structures (bladder, uterus, vagina) from the normal anatomic location toward or through the vaginal opening.
Identifier: DOID:1284
Parent terms: is a female reproductive system disease
Child terms with annotated genes: enterocele (81)
Evidence codes: IEA electronic annotation

Associated genes (1):
- INHBA (inhibin subunit beta A): implicated via orthology, IEA based on Inhba (Mmu)

Further genes annotated to more specific terms (81):
ACE, ADD1, AGTR2, ALDH18A1, ALDH1A2, ALX4, ATP7A, BMP4, CBL, CC2D2A, CEP290, COL1A1, COL3A1, DLL3, ELN, EP300, FREM1, GATA4, GATA6, GON7, HMGN2, HTR2A, IGF1, IGF1R, IGF2,
IGFBP3, IGFBP5, KIF14, KIF7, KIT, LAGE3, LCN2, LRP1, LRP2, MKS1, MSX2, MYOD1, MYRF, NDST1, NKX2-1, NOS2, NOS3, NOTCH3, NR2F2, NUP107, NUP133, OSGEP, PAX3, PDGFRA, PITX2,
PLS3, PTGER1, PTGIR, RPGRIP1L, RXRA, SCNN1A, SCNN1B, SFTPA1, SFTPA2, SFTPB, SLC6A4, SLIT2, SLIT3, SOD1, SOD2, SOX7, TGFB1, TMEM107, TMEM216, TMEM67, TNF, TP53RK, TPRKB, VANGL1, VEGFA,
WDR4, WDR73, WT1, YRDC, ZBTB16, ZFPM2
